Organism: Mus musculus
Source: PanglaoDB
Organ: GI tract
Germ layer: Endoderm

Canonical markers (94):
Abcc2, Abcg2, Abcg5, Abcg8, Acsl5, Adh6a, Aldob, Alpi, Anpep, Apoa1, Apoa4, Apob, Apobec1, Apoc3, Aqp11, Aqp7, Aqp8, Cbr1, Ccl25, Cdh17, Clca4b, Cldn15, Clec2h, Cps1, Creb3l3,
Cybrd1, Dab1, Dgat1, Dgat2, Dmbt1, Dpp4, Ephx2, Fabp1, Fabp2, Fabp6, Fahd1, Fgf15, Flot2, Fuom, Gata4, Gfra2, Gls, Gsta1, Gstm3, Hmox1, Isx, Rbp2, Khk, Klf5, Krt20,
L1cam, Lct, Lgals2, Lypd8, Maoa, Mep1a, Mogat2, Mttp, Muc17, Myo1a, Nlrp6, Npc1l1, Nr1h4, Nr5a2, Otc, Pdzk1, Plin2, Pparg, Prap1, Reg3a, Rnf186, S100g, Cd36, Slc10a2, Slc11a2,
Slc15a1, Slc23a1, Slc26a3, Slc28a1, Slc28a2, Slc2a2, Slc2a5, Slc30a10, Slc39a5, Slc40a1, Slc51a, Slc51b, Slc5a1, Tm6sf2, Treh, Trpm6, Vdr, Vil1, Vnn1

Other markers (51):
Abhd11, Aqp1, Art3, Ascl2, Aspn, Ca1, Casp6, Cd55, Cdc42ep5, Cdh19, Cdo1, Cdx1, Cdx2, Ceacam1, Col18a1, Col20a1, Ctrb1, Defa24, Degs2, Ehf, Elf3, Fbp2, Fermt1, G0s2, Gkn3,
Gulp1, Hnf4a, Krtcap3, Muc13, Nkd2, Or7d10, Pdha1, Phgr1, Plin3, Pmepa1, Ppp1r14d, Prr15l, Prss2, Try4, Prss32, Rgmb, Sdsl, Slc26a2, Slc35f1, Smoc2, Sox10, Spon2, Tm4sf5, Tmc4, Tmem45b,
Try5

Cell type: Enterocytes
